# pulmonary aspergilloma

Organism: Rattus norvegicus
Source: Rat Genome Database disease ontology annotations
Evidence codes: ISO sequence orthology

An aspergillosis that presents as a clump of tangled mass of Aspergillus fungus fibres, blood clots, and white blood cells, which exists in the cavities of the lungs that develop in an area of previous lung disease or lung scarring.

Genes annotated directly (1):
- Ptx3 (pentraxin 3): ISO PMID:29964232

Identifier: DOID:0050153
Parent terms: is a invasive aspergillosis
